# PMC7576986 F1

Organism: Homo sapiens
Source: Enrichr library PFOCR Pathways 2023
Set type: genes read from a pathway figure of a published paper
Resource: https://pfocr.wikipathways.org/

Genes (9):
- IRF3 (interferon regulatory factor 3)
- IRF7 (interferon regulatory factor 7)
- TBK1 (TANK binding kinase 1)
- TLR3 (toll like receptor 3)
- TLR4 (toll like receptor 4)
- TLR7 (toll like receptor 7)
- TLR8 (toll like receptor 8)
- TLR9 (toll like receptor 9)
- TRAF6 (TNF receptor associated factor 6)

Study: PMC7576986
